# ETV6 (ETS variant transcription factor 6)

Organism: Homo sapiens
Source: ChEA3 tissue library, retina
Content: genes co-expressed with the factor in samples of this tissue

Co-expressed genes (300):
PPFIBP1, TRIM38, IL1A, SPATS2, PARP14, IRF1, RBMS2, CASP8, IL4R, ARHGAP31, TRPM4, SLC25A37, DSE, APOL1, ETS1, DTX3L, SRGAP2C, THSD4, CASP4, SP110, IL10RB, HPSE, APOBEC3F, PTPRJ, STYK1,
APOBEC3G, LPP, IFNAR2, MLKL, C10orf55, APOBEC3D, ULBP1, AP3B1, DGKA, TLR2, SLFN12, OAS3, SP100, PRXL2C, TMEM63A, STK10, SLCO2B1, SAMHD1, TMEM40, AL354822.1, CH17-472G23.2, LIPH, TTL, ADAMTS9, APOL6,
PSMB9, UGGT1, HRH1, DENND3, SRGAP2B, NFKB1, CD37, NTAN1, FCHSD1, TNFSF15, SATB2, RHEX, ASCC1, FKBP6, S100A11, KCNK6, SIGLEC15, LAT2, IFIH1, SLFN13, BTN2A3P, ZC3HAV1, CLDN16, TFPI, TRIM14,
TEP1, SVIL, FLT3LG, IL15, TGM2, FGD6, CARINH, EEF1AKMT3, IL6R, PLEKHA8P1, SPRED3, IFI44L, HCAR1, OSMR, CCDC198, PHACTR4, POU5F1, RP11-465B22.3, SMG9, SMIM12, ZNF716, KLF6, CYP2F1, LRRFIP1, FBXL18,
RNF213, TTPAL, MAVS, PARP9, ITGA10, LPIN1, PAX9, SQOR, CYTH4, SIRPB1, CD96, VDR, EIF2AK2, SP140L, URB1, NUMB, ARHGAP29, MECOM, RP11-236F9.2, AP1S3, DECR1, FMNL3, NMNAT1, SLC14A1, TAP2,
RIGI, BTN3A2, GINS3, ECE1, LIPC, PEDS1, NFKBIA, IL1RAP, ARHGAP22, BCL3, S100A10, ORC2, RILPL2, TRIM56, PROSER3, RP11-381O7.3, SHC1, MLXIP, MCOLN3, USP25, BICC1, IL15RA, SPATA33, MRTFB, CD109,
MTAP, FLI1, SNX18P3, CHAF1B, RP11-428P16.2, MILR1, SRGAP1, RAD51D, CLDN4, UTRN, HMGN2P46, WT1, RP11-290L7.5, CXorf38, PSORS1C1, RAD21L1, IL27RA, PCSK7, SAMD9L, ADGRE1, SPRY4, P2RX4, SLC23A3, NUGGC, CENPM,
FAM231D, TBC1D8, NSUN4, PRRG4, LLPH, SKA1, TOR1AIP2, NBPF3, ZNF215, ISG20, ENPP1, SEC23IP, SVIL2P, ELK3, ACP7, FXYD5, AP005901.1, KCNJ16, FKBP1A, NNT, SLC35D4, RAD51B, CNIH3, ZNF621, SOD2,
WDR55, RBMY1B, TSPAN14, CPNE2, ADAP2, UFD1, FAAP24, IL12RB2, SLC6A16, IL31RA, POLR2J2, MUSK, DNAH5, ADGRE5, DNAJC10, ZNF321P, CCNB3P1, RRN3P3, POC1B, CTSC, TM4SF18, TAPBP, GFI1, ROS1, CHEK2,
RP11-33O4.2, EBI3, CNTNAP3B, CAV2, NDE1, BMS1P22, TNFRSF17, MR1, MALL, SYNJ2, A1BG, ERRFI1, STAG3L3, CCL28, ESAM, SLC9A2, GJC1, PRKD1, ANO6, CACNG8, ADGB, ADI1, CLEC4E, ZNF26, PTGR1,
MCOLN2, GK5, TMC7, TAF8, ICOSLG, SH2D3A, SLC9A7, ST8SIA6, DUXAP9, TJP1, ORAI2, FUT1, SLC16A7, PEX26, XKR5, ST3GAL2, SLC4A11, EFCAB5, IL33R, DFFA, TNFRSF11A, TLR6, FRG2JP, MICB, SERPINB8,
CEP89, SLC25A45, IRF2, OR2A9P, FAM106DP, MAST4, CXCL2, OR2AT4, SUMF1, WFDC12, FRRS1, CFAP20DC, XPNPEP3, FAM111B, DUSP11, PRKCH, SMIM35, FABP2, GIT2, TRIM7, ASZ1, IL17RA, PHEX, RP11-428G5.7, PSMD9
